chemical compound accumulation: increased (NADPH)
Saccharomyces cerevisiae S288C, Saccharomyces Genome Database phenotype annotations

Parent terms: is a chemical compound accumulation: increased

Genes whose perturbation gives this phenotype (8):
- ALD6 (aldehyde dehydrogenase (NADP(+)) ALD6): null, classical genetics, glucose-containing, increased levels of NADPH in the null mutant compared to wt after 24 hours in glucose-containing med PMID:39273244
- ERG6 (sterol 24-C-methyltransferase): null, classical genetics, catechol (1.6mg/ml), 2.48-fold increase in the levels of NADPH in the null mutant compared to a 3.51-fold decrease in wt  PMID:38450166
- GND1 (phosphogluconate dehydrogenase (decarboxylating) GND1): null, classical genetics, allyl alcohol (0.6mM), minor increase in NADPH levels in the null mutant treated with allyl alcohol in contrast to wt cells PMID:41009611
- SOD1 (superoxide dismutase SOD1): null, classical genetics, 2-fold increase in the levels of NADPH in the null mutant PMID:36614102
- STB5 (Stb5p): overexpression, classical genetics, expressed from low-copy vector PMID:19712762
- YMR315W (uncharacterized protein): overexpression, classical genetics, expressed from low-copy vector PMID:19712762
- YSA1 (ADP-ribose diphosphatase): null, classical genetics, cellular concentration increases from 8 to 14 um in the null mutant PMID:19251690
- ZWF1 (glucose-6-phosphate dehydrogenase): null, classical genetics, glucose-containing, increased levels of NADPH in the null mutant compared to wt after 12 hours in glucose-containing med PMID:39273244
